Organism: Mus musculus
Source: Alliance of Genome Resources disease annotations
Further genes annotated only to more specific terms: 1710
Evidence codes: IEA electronic annotation

Associated genes (127):
- Ctla4 (cytotoxic T-lymphocyte-associated protein 4): implicated via orthology, IEA based on CTLA4 (Hsa), Ctla4 (Rno); IEA based on CTLA4 (Hsa)
- Il1b (interleukin 1 beta): implicated via orthology, IEA based on IL1B (Hsa) | marker via orthology, IEA based on IL1B (Hsa)
- Il13 (interleukin 13): marker via orthology, IEA based on Il13 (Rno) | implicated via orthology, IEA based on IL13 (Hsa), Il13 (Rno)
- Mmp3 (matrix metallopeptidase 3): marker via orthology, IEA based on MMP3 (Hsa)
- Casp3 (caspase 3): marker via orthology, IEA based on Casp3 (Rno)
- H2-M3 (histocompatibility 2, M region locus 3): implicated via orthology, IEA based on HLA-B (Hsa)
- H2-D1 (histocompatibility 2, D region locus 1): implicated via orthology, IEA based on HLA-B (Hsa)
- Ccr5 (C-C motif chemokine receptor 5): marker via orthology, IEA based on CCR5 (Hsa), Ccr5 (Rno)
- Timd2 (T cell immunoglobulin and mucin domain containing 2): marker via orthology, IEA based on HAVCR1 (Hsa)
- H2-Q8 (histocompatibility 2, Q region locus 8): implicated via orthology, IEA based on HLA-B (Hsa)
- H2-L (histocompatibility 2, D region locus L): implicated via orthology, IEA based on HLA-B (Hsa)
- Cxcr1 (C-X-C motif chemokine receptor 1): implicated via orthology, IEA based on CXCR1 (Hsa)
- Chrna3 (cholinergic receptor, nicotinic, alpha polypeptide 3): marker via orthology, IEA based on Chrna3 (Rno)
- Stat4 (signal transducer and activator of transcription 4): implicated via orthology, IEA based on STAT4 (Hsa)
- Raet1d (retinoic acid early transcript delta): marker via orthology, IEA based on Raet1l (Rno), Raet1ll1 (Rno)
- H2-M10.1 (histocompatibility 2, M region locus 10.1): implicated via orthology, IEA based on HLA-B (Hsa)
- Il2 (interleukin 2): implicated via orthology, IEA based on Il2 (Rno)
- Xdh (xanthine dehydrogenase): implicated via orthology, IEA based on Xdh (Rno)
- Raet1a (retinoic acid early transcript 1, alpha): marker via orthology, IEA based on Raet1l (Rno), Raet1ll1 (Rno)
- H2-M10.4 (histocompatibility 2, M region locus 10.4): implicated via orthology, IEA based on HLA-B (Hsa)
- Plat (plasminogen activator, tissue): marker via orthology, IEA based on PLAT (Hsa)
- Lbp (lipopolysaccharide binding protein): marker via orthology, IEA based on Lbp (Rno)
- Bad (BCL2-associated agonist of cell death): marker via orthology, IEA based on Bad (Rno)
- Col1a2 (collagen, type I, alpha 2): marker via orthology, IEA based on COL1A2 (Hsa)
- Timd6 (T cell immunoglobulin and mucin domain containing 6): marker via orthology, IEA based on HAVCR1 (Hsa)
- H2-Ab1 (histocompatibility 2, class II antigen A, beta 1): implicated via orthology, IEA based on RT1-Bb (Rno)
- Il15 (interleukin 15): marker via orthology, IEA based on Il15 (Rno)
- Cd14 (CD14 antigen): marker via orthology, IEA based on Cd14 (Rno)
- Pdgfrb (platelet derived growth factor receptor, beta polypeptide): implicated via orthology, IEA based on Pdgfrb (Rno)
- Tlr9 (toll-like receptor 9): implicated via orthology, IEA based on TLR9 (Hsa)
- Pdgfd (platelet-derived growth factor, D polypeptide): marker via orthology, IEA based on Pdgfd (Rno)
- Nfkbia (nuclear factor of kappa light polypeptide gene enhancer in B cells inhibitor, alpha): marker via orthology, IEA based on Nfkbia (Rno)
- H2-M2 (histocompatibility 2, M region locus 2): implicated via orthology, IEA based on HLA-B (Hsa)
- Csf1 (colony stimulating factor 1 (macrophage)): marker via orthology, IEA based on CSF1 (Hsa), Csf1 (Rno)
- Cxcr2 (C-X-C motif chemokine receptor 2): implicated via orthology, IEA based on Cxcr2 (Rno)
- Apoa1 (apolipoprotein A-I): marker via orthology, IEA based on APOA1 (Hsa)
- Cd40lg (CD40 ligand): marker via orthology, IEA based on CD40LG (Hsa) | implicated via orthology, IEA based on Cd40lg (Rno)
- Klrk1 (killer cell lectin-like receptor subfamily K, member 1): marker via orthology, IEA based on Klrk1 (Rno)
- H2-Q4 (histocompatibility 2, Q region locus 4): implicated via orthology, IEA based on HLA-B (Hsa)
- Raet1b (retinoic acid early transcript beta): marker via orthology, IEA based on Raet1l (Rno), Raet1ll1 (Rno)
- Dhodh (dihydroorotate dehydrogenase): implicated via orthology, IEA based on Dhodh (Rno)
- Kit (Kit proto-oncogene receptor tyrosine kinase): marker via orthology, IEA based on Kit (Rno)
- Cxcl10 (C-X-C motif chemokine ligand 10): marker via orthology, IEA based on CXCL10 (Hsa)
- Nr3c1 (nuclear receptor subfamily 3, group C, member 1): implicated via orthology, IEA based on NR3C1 (Hsa)
- Ezh2 (enhancer of zeste 2 polycomb repressive complex 2 subunit): implicated via orthology, IEA based on Ezh2 (Rno)
- Psmb9 (proteasome (prosome, macropain) subunit, beta type 9 (large multifunctional peptidase 2)): marker via orthology, IEA based on Psmb9 (Rno)
- Gstt1 (glutathione S-transferase, theta 1): implicated via orthology, IEA based on GSTT1 (Hsa)
- Spi1 (Spi-1 proto-oncogene): implicated via orthology, IEA based on Spi1 (Rno)
- Cd40 (CD40 antigen): marker via orthology, IEA based on CD40 (Hsa) | implicated via orthology, IEA based on CD40 (Hsa), Cd40 (Rno)
- Fcgr2b (Fc receptor, IgG, low affinity IIb): implicated via orthology, IEA based on FCGR2A (Hsa)
- Il18bp (interleukin 18 binding protein): implicated via orthology, IEA based on Il18bp (Rno)
- Lgals9 (lectin, galactose binding, soluble 9): implicated via orthology, IEA based on Lgals9l1 (Rno)
- Cd4 (CD4 antigen): implicated via orthology, IEA based on Cd4 (Rno)
- Rela (Rela proto-oncogene, NFKB subunit): marker via orthology, IEA based on Rela (Rno)
- Lta (lymphotoxin A): implicated via orthology, IEA based on Lta (Rno)
- Irak2 (interleukin-1 receptor-associated kinase 2): implicated via orthology, IEA based on IRAK2 (Hsa)
- Arrb2 (arrestin, beta 2): marker via orthology, IEA based on Arrb2 (Rno)
- Bag6 (BCL2-associated athanogene 6): implicated via orthology, IEA based on BAG6 (Hsa)
- H2-Q2 (histocompatibility 2, Q region locus 2): implicated via orthology, IEA based on HLA-B (Hsa)
- Il10 (interleukin 10): implicated via orthology, IEA based on IL10 (Hsa), Il10 (Rno)
- Pdcd1 (programmed cell death 1): marker via orthology, IEA based on PDCD1 (Hsa)
- Havcr1 (hepatitis A virus cellular receptor 1): marker via orthology, IEA based on HAVCR1 (Hsa)
- Csf1r (colony stimulating factor 1 receptor): implicated via orthology, IEA based on Csf1r (Rno)
- Tnf (tumor necrosis factor): marker via orthology, IEA based on TNF (Hsa), Tnf (Rno) | implicated via orthology, IEA based on Tnf (Rno)
- Bcl2 (B cell leukemia/lymphoma 2): marker via orthology, IEA based on Bcl2 (Rno)
- H2-Q7 (histocompatibility 2, Q region locus 7): implicated via orthology, IEA based on HLA-B (Hsa)
- Il5 (interleukin 5): implicated via orthology, IEA based on Il5 (Rno)
- Pin1 (peptidyl-prolyl cis/trans isomerase, NIMA-interacting 1): implicated via orthology, IEA based on Pin1 (Rno)
- Il18 (interleukin 18): implicated via orthology, IEA based on Il18 (Rno)
- Tbxa2r (thromboxane A2 receptor): implicated via orthology, IEA based on Tbxa2r (Rno)
- Raet1e (retinoic acid early transcript 1E): marker via orthology, IEA based on Raet1l (Rno), Raet1ll1 (Rno)
- Tlr2 (toll-like receptor 2): marker via orthology, IEA based on TLR2 (Hsa), Tlr2 (Rno) | implicated via orthology, IEA based on TLR2 (Hsa)
- Fasl (Fas ligand): marker via orthology, IEA based on Faslg (Rno)
- Il21 (interleukin 21): implicated via orthology, IEA based on IL21 (Hsa)
- H2-Q10 (histocompatibility 2, Q region locus 10): implicated via orthology, IEA based on HLA-B (Hsa)
- Myc (Myc proto-oncogene, bHLH transcription factor): implicated via orthology, IEA based on Myc (Rno)
- Gfer (growth factor, augmenter of liver regeneration): marker via orthology, IEA based on Gfer (Rno)
- Chrnb4 (cholinergic receptor, nicotinic, beta polypeptide 4): marker via orthology, IEA based on Chrnb4 (Rno)
- Ccl12 (C-C motif chemokine ligand 12): implicated via orthology, IEA based on CCL2 (Hsa)
- H2-Q6 (histocompatibility 2, Q region locus 6): implicated via orthology, IEA based on HLA-B (Hsa)
- Arrb1 (arrestin, beta 1): marker via orthology, IEA based on Arrb1 (Rno)
- Nppa (natriuretic peptide type A): implicated via orthology, IEA based on NPPA (Hsa)
- Csf3 (colony stimulating factor 3 (granulocyte)): marker via orthology, IEA based on CSF3 (Hsa)
- Bax (BCL2-associated X protein): marker via orthology, IEA based on Bax (Rno)
- Ece1 (endothelin converting enzyme 1): implicated via orthology, IEA based on Ece1 (Rno)
- H2-T23 (histocompatibility 2, T region locus 23): implicated via orthology, IEA based on HLA-B (Hsa)
- Plau (plasminogen activator, urokinase): marker via orthology, IEA based on PLAU (Hsa)
- Fcgr3 (Fc receptor, IgG, low affinity III): implicated via orthology, IEA based on FCGR2A (Hsa)
- Muc4 (mucin 4): marker via orthology, IEA based on Muc4 (Rno)
- Il1rn (interleukin 1 receptor antagonist): implicated via orthology, IEA based on IL1RN (Hsa)
- Relb (Relb proto-oncogene, NFKB subunit): implicated via orthology, IEA based on Relb (Rno)
- Sell (selectin, lymphocyte): marker via orthology, IEA based on SELL (Hsa)
- Pou2f3 (POU domain, class 2, transcription factor 3): implicated via orthology, IEA based on nub (Dme)
- Gp9 (glycoprotein 9 platelet): implicated via orthology, IEA based on GP9 (Hsa)
- Il17a (interleukin 17A): marker via orthology, IEA based on Il17a (Rno)
- Prrc2a (proline-rich coiled-coil 2A): implicated via orthology, IEA based on PRRC2A (Hsa)
- Slc5a7 (solute carrier family 5 (choline transporter), member 7): marker via orthology, IEA based on Slc5a7 (Rno)
- Hspd1 (heat shock protein 1 (chaperonin)): marker via orthology, IEA based on Hspd1 (Rno)
- Tnfrsf1b (tumor necrosis factor receptor superfamily, member 1b): marker via orthology, IEA based on TNFRSF1B (Hsa), Tnfrsf1b (Rno)
- Ccl3 (C-C motif chemokine ligand 3): marker via orthology, IEA based on CCL3 (Hsa)
- H2-K1 (histocompatibility 2, K1, K region): implicated via orthology, IEA based on HLA-B (Hsa)
- Itgb3 (integrin beta 3): implicated via orthology, IEA based on ITGB3 (Hsa)
- Tpmt (thiopurine methyltransferase): implicated via orthology, IEA based on TPMT (Hsa)
- Tpo (thyroid peroxidase): implicated via orthology, IEA based on TPO (Hsa)
- Foxp3 (forkhead box P3): marker via orthology, IEA based on FOXP3 (Hsa)
- Il7 (interleukin 7): marker via orthology, IEA based on Il7 (Rno)
- H2-Q1 (histocompatibility 2, Q region locus 1): implicated via orthology, IEA based on HLA-B (Hsa)
- Raet1c (retinoic acid early transcript gamma): marker via orthology, IEA based on Raet1l (Rno), Raet1ll1 (Rno)
- Tbx21 (T-box 21): marker via orthology, IEA based on Tbx21 (Rno)
- Pin1rt1 (peptidyl-prolyl cis/trans isomerase, NIMA-interacting 1, retrogene 1): implicated via orthology, IEA based on Pin1 (Rno)
- Ern1 (endoplasmic reticulum to nucleus signalling 1): marker via orthology, IEA based on Ern1 (Rno)
- Muc2 (mucin 2): marker via orthology, IEA based on Muc2 (Rno)
- Got2 (glutamatic-oxaloacetic transaminase 2, mitochondrial): implicated via orthology, IEA based on Got2 (Rno)
- Pou2f1 (POU domain, class 2, transcription factor 1): implicated via orthology, IEA based on nub (Dme)
- Fto (FTO alpha-ketoglutarate dependent dioxygenase): implicated via orthology, IEA based on FTO (Hsa)
- Traf2 (TNF receptor-associated factor 2): marker via orthology, IEA based on Traf2 (Rno)
- Nos3 (nitric oxide synthase 3, endothelial cell): marker via orthology, IEA based on Nos3 (Rno)
- Ccl2 (C-C motif chemokine ligand 2): implicated via orthology, IEA based on CCL2 (Hsa)
- Ikbkb (inhibitor of kappaB kinase beta): marker via orthology, IEA based on Ikbkb (Rno)
- H2-M10.2 (histocompatibility 2, M region locus 10.2): implicated via orthology, IEA based on HLA-B (Hsa)
- Pou2f2 (POU domain, class 2, transcription factor 2): implicated via orthology, IEA based on nub (Dme)
- Havcr2 (hepatitis A virus cellular receptor 2): marker via orthology, IEA based on HAVCR2 (Hsa), Havcr2 (Rno)
- Acvr2b (activin receptor IIB): implicated via orthology, IEA based on ACVR2B (Hsa)
- Rapgef3 (Rap guanine nucleotide exchange factor (GEF) 3): implicated via orthology, IEA based on Rapgef3 (Rno)
- Col3a1 (collagen, type III, alpha 1): marker via orthology, IEA based on COL3A1 (Hsa)
- Ackr1 (atypical chemokine receptor 1): marker via orthology, IEA based on ACKR1 (Hsa)
- Timd5 (T cell immunoglobulin and mucin domain containing 5): marker via orthology, IEA based on HAVCR1 (Hsa)

Disease: immune system disease
A disease of anatomical entity that is located in the immune system.
Identifier: DOID:2914
Synonyms: diseases of immune system; Immune Disease; Immune Diseases; Immune Disorder; Immune Disorders; Immune System Diseases
Parent terms: is a disease of anatomical entity; is a Immune & Inflammatory Diseases
Child terms with annotated genes: hypersensitivity reaction disease (131); immune system cancer (329); ICHAD syndrome (1); immunodysregulation with variable immunodeficiency and autoimmunity (1); graft-versus-host disease (43); hemolytic disease of the fetus (6); allergic disease (521); membranoproliferative glomerulonephritis (24); autoimmune disease (939); primary immunodeficiency disease (1102); lymphatic system disease (738); Growth Hormone Insensitivity with Immune Dysregulation (2); Thrombocytopenic Purpura (30); Immunoproliferative Disorders (482)
